# PMC7165618-IUB-62-140.nxml--DUB Name ZUP1

Organism: Homo sapiens
Source: Enrichr library Rummagene transcription factors
Set type: gene sets mined from supplementary tables of open-access papers
Resource: https://rummagene.com/

Genes (56):
- BAP1 (BRCA1 associated deubiquitinase 1)
- BRCC3 (BRCA1/BRCA2-containing complex subunit 3)
- CYLD (CYLD lysine 63 deubiquitinase)
- MYSM1 (Myb like, SWIRM and MPN domains 1)
- OTUB1 (OTU deubiquitinase, ubiquitin aldehyde binding 1)
- PSMD14 (proteasome 26S subunit, non-ATPase 14)
- STAMBP (STAM binding protein)
- TNFAIP3 (TNF alpha induced protein 3)
- UCHL1 (ubiquitin C-terminal hydrolase L1)
- UCHL5 (ubiquitin C-terminal hydrolase L5)
- USP1 (ubiquitin specific peptidase 1)
- USP11 (ubiquitin specific peptidase 11)
- USP15 (ubiquitin specific peptidase 15)
- USP17L1 (ubiquitin specific peptidase 17 like family member 1)
- USP17L10 (ubiquitin specific peptidase 17 like family member 10)
- USP17L11 (ubiquitin specific peptidase 17 like family member 11)
- USP17L12 (ubiquitin specific peptidase 17 like family member 12)
- USP17L13 (ubiquitin specific peptidase 17 like family member 13)
- USP17L15 (ubiquitin specific peptidase 17 like family member 15)
- USP17L17 (ubiquitin specific peptidase 17 like family member 17)
- USP17L18 (ubiquitin specific peptidase 17 like family member 18)
- USP17L19 (ubiquitin specific peptidase 17 like family member 19)
- USP17L2 (ubiquitin specific peptidase 17 like family member 2)
- USP17L20 (ubiquitin specific peptidase 17 like family member 20)
- USP17L21 (ubiquitin specific peptidase 17 like family member 21)
- USP17L22 (ubiquitin specific peptidase 17 like family member 22)
- USP17L24 (ubiquitin specific peptidase 17 like family member 24)
- USP17L25 (ubiquitin specific peptidase 17 like family member 25)
- USP17L26 (ubiquitin specific peptidase 17 like family member 26)
- USP17L27 (ubiquitin specific peptidase 17 like family member 27)
- USP17L28 (ubiquitin specific peptidase 17 like family member 28)
- USP17L29 (ubiquitin specific peptidase 17 like family member 29)
- USP17L3 (ubiquitin specific peptidase 17 like family member 3)
- USP17L30 (ubiquitin specific peptidase 17 like family member 30)
- USP17L4 (ubiquitin specific peptidase 17 like family member 4)
- USP17L5 (ubiquitin specific peptidase 17 like family member 5)
- USP17L6P (ubiquitin specific peptidase 17 like family member 6, pseudogene)
- USP17L7 (ubiquitin specific peptidase 17 like family member 7)
- USP17L8 (ubiquitin specific peptidase 17 like family member 8)
- USP18 (ubiquitin specific peptidase 18)
- USP2 (ubiquitin specific peptidase 2)
- USP20 (ubiquitin specific peptidase 20)
- USP21 (ubiquitin specific peptidase 21)
- USP22 (ubiquitin specific peptidase 22)
- USP28 (ubiquitin specific peptidase 28)
- USP3 (ubiquitin specific peptidase 3)
- USP33 (ubiquitin specific peptidase 33)
- USP39 (ubiquitin specific peptidase 39)
- USP4 (ubiquitin specific peptidase 4)
- USP41P (ubiquitin specific peptidase 41, pseudogene)
- USP44 (ubiquitin specific peptidase 44)
- USP5 (ubiquitin specific peptidase 5)
- USP7 (ubiquitin specific peptidase 7)
- USP8 (ubiquitin specific peptidase 8)
- USP9X (ubiquitin specific peptidase 9 X-linked)
- ZRANB1 (zinc finger RANBP2-type containing 1)

Study: PMC7165618
